# Human rhinovirus B3 3D (polymerase)

Organism: Homo sapiens
Source: Enrichr library Virus-Host PPI P-HIPSTer 2020
Set type: human proteins that interact, or are predicted to interact, with a virus or viral protein
Resource: http://phipster.org/

Genes (26):
APP CUL3 RAD23B CAND1 YWHAQ SKP1 ATM UBC GSK3B CUL1 STAT3 NPM1 BAG3 CDK2 HSPA4 EZR CD8A EGFR ESR1 SUMO2 GRB2 CTNNB1 HBM MSN TP53
BRCA1
